Organism: Arabidopsis thaliana
Source: Gene Ontology annotations
Aspect: biological process
Evidence codes: IBA biological aspect of ancestor; IDA direct assay

Genes annotated directly (1):
- AT4G03090 (sequence-specific DNA binding transcription factor ATNDX): involved in, IDA PMID:23641115; IBA

GO term: negative regulation of antisense RNA transcription
Any process that decreases the frequency, rate or extent of the synthesis of antisense RNA, an RNA molecule complementary in sequence to another RNA or DNA molecule, which, by binding the latter, acts to inhibit its function and/or completion of synthesis, on a template of DNA.
Identifier: GO:0060195
Parent terms: is a negative regulation of DNA-templated transcription; is a regulation of antisense RNA transcription
Regulates: negatively regulates antisense RNA transcription
